POP4
Homo sapiens, Enrichr library BioPlex 2017

Set type: proteins that physically interact with the named protein or belong to its complex
Resource: http://bioplex.hms.harvard.edu/

Genes (32):
AMD1, RPP14, RPL18A, IL13RA2, POP5, POP1, RBM4B, RPP38, RPP25, RMP64, PCDHA3, TOR1AIP2, C18ORF21, RPP30, PRKCSH, RPP25L, VSIG4, IL20RA, NPM1, NME2P1, RBM4, RPP21, PPP1R15A, OSTF1, CDH5,
POP7, PPP1R9B, RPP40, PCDH20, PCDHGB4, ZNG1A, VTN
